# NAD-dependent protein decrotonylase activity

Organism: Mus musculus
Source: Gene Ontology annotations
Aspect: molecular function
Evidence codes: IEA electronic annotation; ISO sequence orthology; ISS sequence or structural similarity

Catalysis of the reaction: H2O + N6-(2E)-butenoyl-L-lysyl-[protein] + NAD+ = 2''-O-(2E)-but-2-enoyl-ADP-D-ribose + L-lysyl-[protein] + nicotinamide.

Genes annotated directly (1):
- Sirt1 (sirtuin 1): enables, ISS; IEA; ISO

Identifier: GO:0160011
Parent terms: is a acyltransferase activity, transferring groups other than amino-acyl groups
Child terms with annotated genes: histone decrotonylase activity, NAD-dependent (1)
